GOMF_GUANINE_NUCLEOTIDE_TRANSMEMBRANE_TRANSPORTER_ACTIVITY
Mus musculus, MSigDB 2026.2.Mm, GO molecular function

guanine nucleotide transmembrane transporter activity

Exact source: GO:0001409

Members (6):
Abcc4 Abcc5 Lrrc8a Slc17a9 Slc19a1 Slc46a2
